Organism: Schizosaccharomyces pombe
Source: PomBase single-locus phenotype annotations

Genes whose perturbation gives this phenotype (1):
- cdc22 (ribonucleoside reductase large subunit Cdc22): cdc22-M45 (unknown, Not assayed or wild type, Substance quantification) PMID:6273154

Phenotype: dTTP absent from cell
A cell phenotype observed in the vegetative growth phase of the life cycle in which the amount of dTTP measured in a cell is too low to detect.
Identifier: FYPO:0002676
Synonyms: dTTP absent from cell during vegetative growth
Parent terms: is a substance absent from cell during vegetative growth; is a decreased cellular dTTP level
